Organism: Mus musculus
Source: MSigDB 2026.2.Mm, GO biological process

Members (22):
Shh Myog Ctnnb1 Adrb2 Myod1 Mir214 Prkaa1 Wnt3a Mef2c Lmod3 Dll1 Bcl2 Mtm1 Rps6kb1 Myf5 Cdon Hmgcr Shox2 Usp2 Igf2 Myf6 Actn3

Set: GOBP_POSITIVE_REGULATION_OF_SKELETAL_MUSCLE_TISSUE_DEVELOPMENT
positive regulation of skeletal muscle tissue development
Exact source: GO:0048643
